Organism: Homo sapiens
Source: Alliance of Genome Resources disease annotations
Evidence codes: IAGP association of genotype and phenotype

Associated genes (1):
- HOXA13 (homeobox A13): implicated, IAGP

Disease: Guttmacher syndrome
A syndrome characterized by preaxial deficiencies of the hands and feet, postaxial polydactyly of the hands, and hypospadias that has material basis in heterozygous mutation in the HOXA13 gene on chromosome 7p15.2.
Identifier: DOID:0111544
Synonyms: autosomal dominant preaxial deficiency, postaxial polydactyly, and hypospadias; preaxial deficiency, postaxial polydactyly and hypospadias; preaxial deficiency-postaxial polydactyly-hypospadias syndrome
Parent terms: is a autosomal dominant disease; is a hypospadias; is a syndrome; is a Postaxial Polydactyly; is a Preaxial Polydactyly; is a Multiple Abnormalities
